Relations of Homo sapiens ATG4D in curated interaction databases, through Pathway Commons

ATG4D interacts with ATG4C (BioGRID) [PMID 33961781]; CASP3 (BioGRID) [PMID 19549685]; CASP8 (BioGRID) [PMID 19549685]; GABARAP (BioGRID) [PMID 28287329]; GABARAPL1 (BioGRID) [PMID 19549685]; GABARAPL2 (BioGRID) [PMID 19549685]; GOPC (IntAct/BioGRID) [PMID 28514442, 33961781]; HNF4A (BIND) [PMID 14988562]; IMPDH1 (IntAct/BioGRID) [PMID 28514442, 33961781]; MAP1LC3B (BioGRID) [PMID 28287329]; P4HA2 (IntAct/BioGRID) [PMID 28514442]; PRPF40A (BioGRID) [PMID 35271311]; RIGI (BioGRID) [PMID 32513696]; TRIM55 (BioGRID) [PMID 31391242].